Organism: Mus musculus
Source: miEAA, GO Annotations indirect mature

microRNAs (57):
- mmu-miR-124-3p
- mmu-miR-1251-5p
- mmu-miR-141-3p
- mmu-miR-143-3p
- mmu-miR-15a-5p
- mmu-miR-181a-5p
- mmu-miR-185-5p
- mmu-miR-1896
- mmu-miR-1933-3p
- mmu-miR-1971
- mmu-miR-1981-5p
- mmu-miR-19b-3p
- mmu-miR-1a-3p
- mmu-miR-200a-3p
- mmu-miR-223-3p
- mmu-miR-24-3p
- mmu-miR-297b-3p
- mmu-miR-297c-3p
- mmu-miR-301b-3p
- mmu-miR-30e-5p
- mmu-miR-3110-5p
- mmu-miR-324-3p
- mmu-miR-340-5p
- mmu-miR-344f-3p
- mmu-miR-3470a
- mmu-miR-3473a
- mmu-miR-3473d
- mmu-miR-3572-3p
- mmu-miR-362-5p
- mmu-miR-384-3p
- mmu-miR-425-5p
- mmu-miR-466a-3p
- mmu-miR-466d-3p
- mmu-miR-466e-3p
- mmu-miR-466f-3p
- mmu-miR-466n-3p
- mmu-miR-466q
- mmu-miR-467b-3p
- mmu-miR-467c-3p
- mmu-miR-467d-3p
- mmu-miR-467e-3p
- mmu-miR-467f
- mmu-miR-467g
- mmu-miR-5125
- mmu-miR-541-5p
- mmu-miR-568
- mmu-miR-668-3p
- mmu-miR-669c-3p
- mmu-miR-674-5p
- mmu-miR-675-3p
- mmu-miR-692
- mmu-miR-7013-3p
- mmu-miR-7217-5p
- mmu-miR-741-3p
- mmu-miR-758-3p
- mmu-miR-882
- mmu-miR-9-5p

microRNA set: microfilament motor activity (GO:0000146)
